Organism: Xenopus tropicalis
Source: Alliance of Genome Resources disease annotations
Evidence codes: IEA electronic annotation

Associated genes (1):
- dnajc30 (DnaJ heat shock protein family (Hsp40) member C30): implicated via orthology, IEA based on CG11035 (Dme)

Further genes annotated to more specific terms (174):
aatf, acaca, acacb, aldh1a2, aldoa, aldob, aldoc, arvcf, asph, atxn2, atxn2l, baz1b, bdh1a, bmpr1a, bud23, camkmt, casz1, cdc45, cdipt, chrd, clip2, coro1a, coro1c, coro6, crebbp,
crkl, cyfip1, cyfip2, dgcr8, dicer1, dlg1, dlg2, dlg3, dlg4, doc2a, doc2b, dock1, dph1, dusp14, dusp18, dusp28, dvl1, ednra, ehmt1, ehmt2, eif4h, eln1, ep300, epcam, ess2,
fbxo45, fez1, fez2, fgf8, fgfrl1, fkbp6, fmo4l, foxn1, frem1, fzd3, fzd9, gata3, gtf2i, gtf2ird1, hic1, hira, hoxa3, jam3, kansl1, kat6a, kcnab2, kctd10, kif3b, kif3c, letm1,
letm2, limk1, limk2, LOC100488486, LOC100491917, LOC100496364, LOC100498066, LOC101733641, LOC101734132, LOC105946701, lox, mapk1, med15, meltf, mfap4.2, mnt, mosmo, mrpl15, mrpl40, msh2, ncbp2, ncf1, nde1, ndel1, ndst1,
nfia, nop2, nsd2, nsun5, otud7a, pafah1b1, pax6, pi4ka, plxnd1, polr3e, polr3e.2, ppp4c, prickle1, prodh, rai1, rbm8a, rcc1l, rdh16.2, rdh16.3, rdh5, rfc2, rfc5, rph3a, rph3al, rps14,
satb1, satb2, sh2b1, sh2b2, sh2b3, shank3, sin3a, slc25a1, slc51a, slc51al, snap29, sox9, src, sxph, tango2, taok1, taok2, taok3, tbx1, tbx6, tcf20, tf, tgfbr2, tlcd3a, tlcd3b,
tnfaip1, tp53bp2, trappc10, trmt2a, trmt2b, trpm1, trpm3, trpm6, trpm7, tufm, txnrd2, ube3a, ufd1, uqcrc2, vegfa, vegfb, XB5892783, XB5913531, XB5957220, ypel1, ypel2, ywhae, zbtb18, znf366

Disease: chromosomal deletion syndrome
A chromosomal disease that has material basis in partial deletion of chromosomes.
Identifier: DOID:0060388
Synonyms: chromosome deletion syndrome
Parent terms: is a syndrome; is a Chromosome Deletion
Child terms with annotated genes: Wolf-Hirschhorn syndrome (4); Koolen de Vries syndrome (2); Kleefstra syndrome 1 (2); chromosome 10q23 deletion syndrome (1); chromosome 15q11.2 deletion syndrome (3); chromosome 15q13.3 microdeletion syndrome (6); chromosome 15q24 deletion syndrome (1); chromosome 16p11.2 deletion syndrome, 220-kb (3); chromosome 16p12.1 deletion syndrome (4); chromosome 17q12 deletion syndrome (6); NFIA-related disorder (1); chromosome 1p36 deletion syndrome (2); chromosome 1q21.1 deletion syndrome (1); chromosome 1q41-q42 deletion syndrome (1); chromosome 3q29 microdeletion syndrome (17); SATB2-associated syndrome (2); Miller-Dieker lissencephaly syndrome (5); chromosome 9p deletion syndrome (1); Smith-Magenis syndrome (4); hypotonia-cystinuria syndrome (1); hypoparathyroidism-deafness-renal disease syndrome (1); autosomal dominant intellectual developmental disorder 22 (1); hereditary nonpolyposis colorectal cancer type 8 (2); chromosome 16p11.2 deletion syndrome, 593-kb (31); Phelan-McDermid syndrome (2); chromosome 5q deletion syndrome (2); Jacobsen Syndrome (3); 46,XY sex reversal 10 (1); thrombocytopenia-absent radius syndrome (1); Williams-Beuren syndrome (22); Rubinstein-Taybi syndrome (5); 22q11 Deletion Syndrome (38); Chromosome 11p Deletion Syndrome (1)
